Organism: Homo sapiens
Source: Harmonizome dataset PFOCR Pathway Figure Associations 2024
Set type: pathway
Association: protein-pathway associations extracted from figures in published literature
Measurement: association by literature curation

Genes (16):
TLR5 TLR4 MYD88 TBK1 MAL TRAF6 TLR7 TLR8 TLR1 TLR2 IRF3 IRF5 TLR6 TNF TLR9 TLR3

Gene list: PMC3198933__F1
Toll-like receptor (TLR) signaling (Pathway Figure Optical Character Recognition, )
Study: PMC3198933
Link: https://pfocr.wikipathways.org/figures/PMC3198933__F1.html
